Disease: retinitis pigmentosa 36
Species: Rattus norvegicus
Database: Alliance of Genome Resources disease annotations
Description: A retinitis pigmentosa that has material basis in mutation in the PRCD gene on chromosome 17q25.
Identifier: DOID:0110405
Synonyms: PRCD-RELATED DISORDERS; RP36
Parent terms: is a retinitis pigmentosa
Evidence codes: IEA electronic annotation

Associated genes (1):
- Prcd (photoreceptor disc component): implicated via orthology, IEA based on PRCD (Hsa)
